# Tissue expression cluster 79: Testis - Spermatogenesis

Organism: Homo sapiens
Source: Human Protein Atlas

Genes (236):
SLFNL1, LRWD1, OR1R1, TMEM31, PCSK4, ADIG, NUTM2F, VCX3A, IQCF5, SPEM1, DAZ1, PRSS50, C19orf67, TEX28, SOFU1, PRR20G, GARIN1B, CATSPER4, TUBB8B, CTAG1B, ACTRT2, ADAD2, DNAJC28, SLC38A7, FTMT,
C19orf81, SPANXA1, DNAJB8, TSSK6, USP50, CIMAP1A, STKLD1, ACTRT1, SPATA3, C20orf141, ACR, TBC1D3G, ZDHHC19, SPACA7, H2AL3, PRSS21, PRSS38, CCDC166, RNF151, GAGE12B, OR52D1, TMEM247, OAZ3, TNP1, OR4N4C,
C5orf52, IQCF1, SPATA31D4, SLC35G6, DYNLT2, CATSPERZ, C3orf22, SPDYE3, MISFA, IQCF6, LRRC56, FOXN4, TDRD10, GGN, ACTL7A, STPG3, CBY3, SPANXA2, IQCF3, CTAGE15, H1-8, GAA, GOLGA6L6, POTEF, SPMAP1,
PRR22, LY6G6F-LY6G6D, CDRT15L2, C11orf71, CXorf49, CT47B1, MAGEA9, PRR30, LELP1, GOLGA6L1, IRGC, GOLGA6L22, PRM3, SYCE3, PFN3, SPMAP2, PRSS55, RLN3, TMEM239, ACTL7B, LYZL4, GOLGA6L2, VCX2, H2AB2, FOXR1,
SAXO5, ARMC12, GOLGA6L7, TEX44, C20orf144, MOV10L1, C1orf202, TMEM89, MMEL1, C1orf167, COX6B2, H1-7, ANKRD20A1, TBC1D3F, CIMIP3, P3R3URF, H2AB1, POM121L12, MMP15, SPEM2, GAPDHS, DNAJB7, NUPR2, SPACA4, FAM186A,
C11orf42, UTF1, SMIM47, CCDC200, LYZL6, ZBTB32, ACTL10, SPMIP8, FAM236A, CCDC182, TEX13A, SPEM3, ENSG00000241690, FOXL3, FAM229A, PRM2, TEX54, VCY, CCDC188, CXorf51B, PROCA1, SPACA5B, YBX2, TEX53, PIWIL1,
KLHDC9, LIN28A, CTAGE9, TEX38, PAOX, TMEM191B, DKKL1, SLC35G5, VCY1B, ACTL9, C10orf53, FTHL17, CTAGE6, ROPN1L, TMDD1, TBC1D28, SPANXB1, C8orf74, IZUMO2, TNP2, ENSG00000198211, CCHCR1, TMEM210, ETDA, CATSPERH,
OR4N4, SMKR1, TMEM95, H2AB3, TMEM270, GPR137, HSPA1L, PRM1, GOLGA8G, SLC35G3, COX8C, SPANXD, TMEM217B, PSORS1C1, OR2H1, CRYGC, SRRM5, TMEM191C, FAM187B, SPANXC, TSKS, GSTT4, CCDC87, SPATA24, FNDC11,
PRAME, OPLAH, SPATA31A5, DRC11L, CBY2, PRR23D2, NLRP7, ZNRF4, CATSPER3, UBL4B, TSBP1, EFCAB8, HSFY1, CTAGE1, SPANXN5, CCDC185, PGBDF, SELENOV, MPC1L, CCT8L2, PPP1R2C, FBXO24, RSPH6A, C16orf90, ZNF475,
ANKRD30BL, C1orf56, CATSPERQ, SPATA31H1, GARIN5A, FREY1, SPPL2C, WBP2NL, ANKRD60, SPATA46, MSANTD5
